Disease: Noonan syndrome with multiple lentigines 2
Species: Homo sapiens
Database: Alliance of Genome Resources disease annotations
Description: A Noonan syndrome with multiple lentigines that has material basis in heterozygous mutation in the RAF1 gene on chromosome 3p25.
Identifier: DOID:0080549
Synonyms: LEOPARD syndrome 2; LPRD2
Parent terms: is a Noonan syndrome with multiple lentigines
Evidence codes: IAGP association of genotype and phenotype

Associated genes (1):
- RAF1 (Raf-1 proto-oncogene, serine/threonine kinase): implicated, IAGP
